Set: Automimmune Polyendocrinopathy Syndrome
Species: Homo sapiens
Database: Harmonizome dataset DisGeNET Gene-Disease Associations
Link: https://www.disgenet.org/browser/0/1/0/C1855869
Set type: disease
Association: gene-disease associations curated from genetic association studies
Measurement: genetic association by data aggregation from genome-wide association and other genetic association studies

Genes (16):
- AIRE (autoimmune regulator)
- CASR (calcium sensing receptor)
- CSF2 (colony stimulating factor 2)
- ECE2 (endothelin converting enzyme 2)
- FOXP3 (forkhead box P3)
- HDC (histidine decarboxylase)
- IFNA1 (interferon alpha 1)
- IFNA13 (interferon alpha 13)
- IL17A (interleukin 17A)
- IL17F (interleukin 17F)
- IL22 (interleukin 22)
- IL23A (interleukin 23 subunit alpha)
- NUDT10 (nudix hydrolase 10)
- NUDT11 (nudix hydrolase 11)
- TMPRSS3 (transmembrane serine protease 3)
- TSGA10 (testis specific 10)
